Transcription factor: ZNF674 (zinc finger protein 674)
Species: Homo sapiens
Database: ChEA3, ARCHS4 co-expression library
Content: the 300 genes whose expression follows the factor's most closely across public RNA-seq samples

Co-expressed genes (300):
CA5A, FAM221A, ZBTB8B, ZNF713, ZNF793, TCF23, TSLIG3C, ZNF556, HCAR1, AP4S1, TLCD2, NPFFR1, ZNF891, ZBTB8A, PKD1L2, GTF2IRD2, TMEM266, OR7D2, KIR3DX1, MPV17L, ZNF774, TRIM73, MCF2L2, SLC35E3, NMNAT1,
MORN3, ACBD7, C5AR2, ZNF506, IZUMO2, OLA1P3, CCDC122, ZNF665, BCAS4, LRRC57, TMEM105, SPIRE2, PCDHA4, PPP5D1P, PCDHB1, GEMIN6, CATSPERG, RPS6KA5, ADGRD2, SLC26A8, MRPS17P1, ATP1A4, PSPN, U2AF2, RILPL1,
ZNF716, AMD1P4, ZNF383, ZNF554, ZNF70, RHBG, P2RX5-TAX1BP3, WTIP, ZNF26, MOGAT3, NUGGC, CNKSR3, RBM22P2, KIF6, F2RL3, TRIM72, TSPAN10, CCNB3P1, NMTRS-TGA3-1, IGHD1-1, IGHD1-14, IGHD1-20, IGHD1-26, IGHD1-7, IGHD1OR15-1A,
IGHD1OR15-1B, IGHD2-21, IGHD4-11, IGHD4-17, IGHD4-23, IGHD4-4, IGHD4OR15-4A, IGHD4OR15-4B, IGHD5-12, IGHD5-18, IGHD5-24, IGHD5-5, IGHD5OR15-5A, IGHD5OR15-5B, IGHD6-13, IGHD6-19, IGHD6-25, IGHD6-6, IGHD7-27, IGHVIII-22-2, TRBD1, TRDD1, TRDD2, TRDD3, DAND5,
TRIM60P10Y, ELOCP4, IGHD3OR15-3A, IGHD3OR15-3B, TSPY21P, ELOCP13, KRTAP5-14P, SH2D3A, RNFT2, ZNF382, ZNF850, TCEANC2, HERC2P8, FAM227A, HINFP, ZNF431, PLA2G4C, PDE4C, MTND3P3, YWHAEP2, PTGES3L, HERC2P5, PCDHGA6, GANAB, TSPY16P,
PDCD6IPP2, HTN1, PRR19, PDZD7, KCTD19, OPA3, IGHD2OR15-2A, IGHD2OR15-2B, LRRC74B, XPNPEP3, ASPA, GTF2IP7, ELOCP9, ZNF785, GABPB2, ATXN7L3, ACOT11, CYP27C1, SLC9A4, ZNF8, CDY8P, CNR2, FOXL2NB, CATIP, LINC02210,
USHBP1, SLC25A16, LRRC36, SPATA6L, ZNF99, NOP9, PGBD4, TMEM192, TERB1, RDH13, GALR1, APH1A, ZNF843, SLC14A2, UPF1, MTND3P20, EFCAB12, CFAP69, XKR9, ZNF829, HYKK, CFAP74, SLC52A1, PLEKHD1, SCLY,
PCDHGA8, MGAT4C, TMEM213, IDO2, HELB, SLC36A2, LHFPL5, PRPF19, CFAP92, TMEM212, PCBD2, ISY1-RAB43, ZNF320, HNRNPA1P54, MTFMT, CLN3, FAM228B, STMND1, OPRD1, PCDHA9, DMAC2L, DAPK2, RASGRP3, PDE11A, NFE2L1,
BLTP2, STPG1, HDGF, SZRD1, TOGARAM2, ELOCP33, METTL21A, MOGS, ZNF396, SLFN12L, EIF4G1, FBXO48, MTND4P30, TCAF2, OLA1P2, DDX50P1, SLC25A45, PAAF1, IGKV2D-36, ORC4, ZBTB3, FAM153CP, CABP4, NACC1, ELOCP10,
ELOCP34, ARF3, FER1L5, INO80C, GLB1L3, ZNF445, ZBTB25, ADAMTSL3, POLN, PXMP4, NCMAP, ASB3, AGO3, PRRC2A, CA5B, MTO1, CEACAM22P, ZNF557, GPR82, RPS6P20, TRAF7, WFDC1, ASB18, SLC27A5, ZNF385C,
NUCB1, ABCA9, CCDC30, BNIP3P37, IFT22, USP5, SHISA9, TAF8, CYSLTR1, NELFB, ABHD1, ZNF490, WDPCP, ZKSCAN3, TAOK2, ZNF726, GSDMA, CRPPA, ACTG1P9, ZNF969P, NOS1, COX18, MAS1, GNB1, BAG6,
RAD23B, KCNG4, TFAP4, FAAP24, BCL2L14, HDLBP, MINK1, CRIPTOP1, HNRNPL, SMG5, C2CD3, LRRD1, ZDHHC24, ZNF19, FUT1, PRKCSH, PABIR3, USP9YP24, TMEM78, CHMP4B, SEC61A1, SFXN2, CCDC125, MANSC1, LYPD5
